# PAIP2B

Organism: Homo sapiens
Source: Harmonizome dataset Pathway Commons Protein-Protein Interactions
Set type: interacting protein
Association: protein-protein associations from low-throughput or high-throughput protein-protein interaction data
Measurement: association by data aggregation

poly(A) binding protein interacting protein 2B. Most mRNAs, except for histones, contain a 3-prime poly(A) tail. Poly(A)-binding protein (PABP; see MIM 604679) enhances translation by circularizing mRNA through its interaction with the translation initiation factor EIF4G1 (MIM 600495) and the poly(A) tail. Various PABP-binding proteins regulate PABP activity, including PAIP1 (MIM 605184), a translational stimulator, and PAIP2A (MIM 605604) and PAIP2B, translational inhibitors (Derry et al., 2006 [PubMed 17381337]).[supplied by OMIM, Mar 2008] (NCBI Entrez Gene Database, 400961)

Genes (2):
PABPC1 UBC

Link: http://www.ncbi.nlm.nih.gov/gene/400961
